# linear skin defects with multiple congenital anomalies 1

Organism: Caenorhabditis elegans
Source: Alliance of Genome Resources disease annotations
Evidence codes: IEA electronic annotation

A syndromic microphthalmia characterized by unilateral or bilateral microphthalmia and linear skin defects on the face and neck in females and in utero lethality in males that has material basis in heterozygous or hemizygous mutation in the HCCS gene on chromosome Xp22.2.

Associated genes (1):
- cchl-1 (putative holocytochrome-c-type synthase): implicated via orthology, IEA based on HCCS (Hsa)

Identifier: DOID:0111808
Synonyms: LSDMCA1; MCOPS7; microphthalmia, dermal aplasia, and sclerocornea; microphthalmia-dermal aplasia-sclerocornea syndrome; microphthalmia with linear skin defect syndrome; microphthalmia with linear skin lesions syndrome
Parent terms: is a X-linked dominant disease; is a syndromic microphthalmia; is a MLS syndrome
